Transcription factor: Cbx1 (chromobox 1)
Species: Rattus norvegicus
Database: TFLink, small- and large-scale evidence

Targets (1):
Afp
